Organism: Mus musculus
Source: miEAA, NPInter mature

microRNAs (44):
mmu-miR-106a-5p, mmu-miR-106b-3p, mmu-miR-129-2-3p, mmu-miR-145a-3p, mmu-miR-145b, mmu-miR-148a-3p, mmu-miR-148b-3p, mmu-miR-152-3p, mmu-miR-17-3p, mmu-miR-186-3p, mmu-miR-1933-3p, mmu-miR-199a-3p, mmu-miR-199b-3p, mmu-miR-20a-3p, mmu-miR-20b-3p, mmu-miR-295-3p, mmu-miR-296-3p, mmu-miR-297a-3p, mmu-miR-297b-3p, mmu-miR-297c-3p, mmu-miR-328-3p, mmu-miR-335-3p, mmu-miR-369-3p, mmu-miR-466a-3p, mmu-miR-466b-3p,
mmu-miR-466c-3p, mmu-miR-466d-3p, mmu-miR-466e-3p, mmu-miR-466l-3p, mmu-miR-467a-3p, mmu-miR-467b-3p, mmu-miR-467d-3p, mmu-miR-467e-3p, mmu-miR-467g, mmu-miR-485-3p, mmu-miR-488-3p, mmu-miR-539-3p, mmu-miR-669f-3p, mmu-miR-669i, mmu-miR-669j, mmu-miR-669m-3p, mmu-miR-707, mmu-miR-770-3p, mmu-miR-93-3p

microRNA set: Abcc1
